Organism: Drosophila melanogaster
Source: Gene Ontology annotations
Aspect: molecular function
Evidence codes: IBA biological aspect of ancestor; IEA electronic annotation; ISS sequence or structural similarity; NAS non-traceable author statement; TAS traceable author statement

Genes annotated directly (10):
- Blm: enables, ISS PMID:10049920; ISS PMID:10908583
- Dna2: enables, ISS PMID:35205357
- mle (maleless): enables, ISS
- rec (recombination-defective): enables, TAS PMID:10872463
- RecQ4: enables, ISS PMID:10908583
- RecQ5: enables, ISS PMID:10908583
- Rhau: enables, IBA
- rin (rasputin): enables, ISS
- Rtel1: enables, IEA; ISS; IBA
- Suv3: enables, ISS

Genes annotated directly: enables, IEA (11):
Fancm, hay, Irbp, Mcm2, Mcm3, Mcm5, Ku80, Mcm6, Mcm7, dpa, Pif1

Genes annotated directly: enables, IEA; IBA (5):
CG11403, Xpd, mtDNA-helicase, rept, pont

Complexes and other annotated entities (5):
- Polybromo-containing BRAHMA associated proteins complex: enables, NAS PMID:33799739
- Mi2/NuRD nucleosome remodeling and deacetylase complex: enables, NAS PMID:27117189
- Non-canonical BRAHMA-associated SWI/SNF ATP-dependent chromatin remodeling complex: enables, NAS PMID:33232675
- Brahma SWI/SNF ATP-dependent chromatin remodeling complex: enables, NAS PMID:33232675
- MCM complex: enables, NAS PMID:21378962

Further genes annotated to more specific terms (5):
Marcal1 mus301 obe PolQ Upf1

GO term: DNA helicase activity
Unwinding of a DNA helix, driven by ATP hydrolysis.
Identifier: GO:0003678
Synonyms: ATP-dependent DNA helicase activity
Parent terms: is a helicase activity; is a ATP-dependent activity, acting on DNA
Child terms with annotated genes: four-way junction helicase activity (5); single-stranded DNA helicase activity (11); double-stranded DNA helicase activity (1); 3'-5' DNA helicase activity (15); 5'-3' DNA helicase activity (6)
